increased euchromatin-derived RNA level
Schizosaccharomyces pombe, PomBase single-locus phenotype annotations

A cell phenotype observed in the vegetative growth phase of the life cycle in which the amount of any RNA transcribed from euchromatic regions measured in a cell is higher than normal.

Identifier: FYPO:0007345
Synonyms: increased euchromatin-derived RNA level during vegetative growth; increased euchromatin-derived transcript level; increased level of RNA transcribed from euchromatin
Parent terms: is a increased RNA level during vegetative growth

Genes whose perturbation gives this phenotype (1):
- lid2 (Lid2 complex histone demethylase subunit Lid2): lid2-H542A (amino_acid_mutation, Not assayed or wild type, cell growth assay) PMID:18957202
